Organism: Sus scrofa
Source: Gene Ontology annotations
Aspect: biological process
Evidence codes: IBA biological aspect of ancestor

Genes annotated directly (1):
- NES (nestin): involved in, IBA

GO term: positive regulation of intermediate filament depolymerization
Any process that activates or increases the frequency, rate or extent of intermediate filament depolymerization.
Identifier: GO:0030844
Synonyms: up regulation of intermediate filament depolymerization; up-regulation of intermediate filament depolymerization; upregulation of intermediate filament depolymerization
Parent terms: is a regulation of intermediate filament depolymerization; is a positive regulation of cytoskeleton organization; is a positive regulation of protein depolymerization
Regulates: positively regulates intermediate filament depolymerization
